SJSA1
Homo sapiens, Harmonizome dataset CCLE Cell Line Gene Mutation Profiles

Set type: cell line
Association: gene-cell line associations by mutation of gene in cell line
Measurement: gene mutation by hybrid capture sequencing

Genes (108):
- AAK1 (AP2 associated kinase 1)
- ADAM17 (ADAM metallopeptidase domain 17)
- ADAM28 (ADAM metallopeptidase domain 28)
- ADGRG4 (adhesion G protein-coupled receptor G4)
- AFF3 (ALF transcription elongation factor 3)
- AKAP12 (A-kinase anchoring protein 12)
- AKAP9 (A-kinase anchoring protein 9)
- ASTN1 (astrotactin 1)
- AURKC (aurora kinase C)
- BMP4 (bone morphogenetic protein 4)
- BMPR1A (bone morphogenetic protein receptor type 1A)
- BRCA2 (BRCA2 DNA repair associated)
- CACNA1F (calcium voltage-gated channel subunit alpha1 F)
- CACNB2 (calcium voltage-gated channel auxiliary subunit beta 2)
- CCR6 (C-C motif chemokine receptor 6)
- CDC73 (cell division cycle 73)
- CEP43 (centrosomal protein 43)
- CHD1 (chromodomain helicase DNA binding protein 1)
- CLTCL1 (clathrin heavy chain like 1)
- CNTN6 (contactin 6)
- CREB3L2 (cAMP responsive element binding protein 3 like 2)
- CXCR4 (C-X-C motif chemokine receptor 4)
- CYFIP1 (cytoplasmic FMR1 interacting protein 1)
- DDX10 (DEAD-box helicase 10)
- EDN1 (endothelin 1)
- EIF4G1 (eukaryotic translation initiation factor 4 gamma 1)
- EP300 (EP300 lysine acetyltransferase)
- EPHA6 (EPH receptor A6)
- EPHB6 (EPH receptor B6)
- ERBB3 (erb-b2 receptor tyrosine kinase 3)
- ESR2 (estrogen receptor 2)
- ETV1 (ETS variant transcription factor 1)
- FGFR3 (fibroblast growth factor receptor 3)
- FLI1 (Fli-1 proto-oncogene, ETS transcription factor)
- FLT1 (fms related receptor tyrosine kinase 1)
- FMN2 (formin 2)
- FOXP1 (forkhead box P1)
- FURIN (furin, paired basic amino acid cleaving enzyme)
- GPC3 (glypican 3)
- GRIA3 (glutamate ionotropic receptor AMPA type subunit 3)
- GUCY2C (guanylate cyclase 2C)
- HDAC4 (histone deacetylase 4)
- HIF1A (hypoxia inducible factor 1 subunit alpha)
- HSP90AA1 (heat shock protein 90 alpha family class A member 1)
- ILK (integrin linked kinase)
- KALRN (kalirin RhoGEF kinase)
- KAT6B (lysine acetyltransferase 6B)
- KLK7 (kallikrein related peptidase 7)
- LRRC7 (leucine rich repeat containing 7)
- MAGEB16 (MAGE family member B16)
- MAMDC4 (MAM domain containing 4)
- MAML2 (mastermind like transcriptional coactivator 2)
- MAML3 (mastermind like transcriptional coactivator 3)
- MAP3K1 (mitogen-activated protein kinase kinase kinase 1)
- MAP3K14 (mitogen-activated protein kinase kinase kinase 14)
- MAP3K19 (mitogen-activated protein kinase kinase kinase 19)
- MAP3K4 (mitogen-activated protein kinase kinase kinase 4)
- MAPK8IP2 (mitogen-activated protein kinase 8 interacting protein 2)
- MCL1 (MCL1 apoptosis regulator, BCL2 family member)
- MDM2 (MDM2 proto-oncogene)
- MLLT6 (MLLT6, PHD finger containing)
- MN1 (MN1 proto-oncogene, transcriptional regulator)
- MRTFA (myocardin related transcription factor A)
- MSI2 (musashi RNA binding protein 2)
- MTUS2 (microtubule associated scaffold protein 2)
- MYH10 (myosin heavy chain 10)
- MYH11 (myosin heavy chain 11)
- MYO18B (myosin XVIIIB)
- NCAM1 (neural cell adhesion molecule 1)
- NLRP3 (NLR family pyrin domain containing 3)
- NOTCH2 (notch receptor 2)
- NR1H2 (nuclear receptor subfamily 1 group H member 2)
- NTRK3 (neurotrophic receptor tyrosine kinase 3)
- NUP153 (nucleoporin 153)
- PAX3 (paired box 3)
- PCM1 (pericentriolar material 1)
- PCNA (proliferating cell nuclear antigen)
- PEAK1 (pseudopodium enriched atypical kinase 1)
- PIK3C2G (phosphatidylinositol-4-phosphate 3-kinase catalytic subunit type 2 gamma)
- PIK3R1 (phosphoinositide-3-kinase regulatory subunit 1)
- PINK1 (PTEN induced kinase 1)
- PRKDC (protein kinase, DNA-activated, catalytic subunit)
- RAPGEF2 (Rap guanine nucleotide exchange factor 2)
- RECQL4 (RecQ like helicase 4)
- RFC4 (replication factor C subunit 4)
- RHOA (ras homolog family member A)
- RIF1 (replication timing regulatory factor 1)
- RIPK3 (receptor interacting serine/threonine kinase 3)
- ROBO2 (roundabout guidance receptor 2)
- ROCK2 (Rho associated coiled-coil containing protein kinase 2)
- SCD5 (stearoyl-CoA desaturase 5)
- SOS1 (SOS Ras/Rac guanine nucleotide exchange factor 1)
- SP1 (Sp1 transcription factor)
- SRPK1 (SRSF protein kinase 1)
- STK31 (serine/threonine kinase 31)
- STRADA (STE20 related adaptor alpha)
- TNKS2 (tankyrase 2)
- TNRC6B (trinucleotide repeat containing adaptor 6B)
- TRIM33 (tripartite motif containing 33)
- TRIM37 (tripartite motif containing 37)
- TSSK2 (testis specific serine kinase 2)
- TTN (titin)
- UBE3B (ubiquitin protein ligase E3B)
- UBR5 (ubiquitin protein ligase E3 component n-recognin 5)
- USP6 (ubiquitin specific peptidase 6)
- VEGFC (vascular endothelial growth factor C)
- WNK2 (WNK lysine deficient protein kinase 2)
- WNK3 (WNK lysine deficient protein kinase 3)
